# negative regulation of organofluorine metabolic process

Organism: Homo sapiens
Source: Gene Ontology annotations
Aspect: biological process
Evidence codes: IDA direct assay

Any process that decreases the rate, frequency or extent of the chemical reactions and pathways involving organofluorine compounds, as carried out by individual cells.

Genes annotated directly (1):
- CYP2D6 (cytochrome P450 family 2 subfamily D member 6 (gene/pseudogene)): involved in, IDA PMID:19448135

Identifier: GO:0090350
Parent terms: is a negative regulation of metabolic process; is a regulation of organohalogen metabolic process
Regulates: negatively regulates organofluorine metabolic process
